MP_INCREASED_DIAMETER_OF_HUMERUS
Mus musculus, MSigDB 2026.2.Mm, Mammalian Phenotype Ontology

increased width of the cross-sectional distance that extends from one lateral edge of the humerus, through its center and to the opposite lateral edge

Exact source: MP:0008160

Members (7):
Hspg2 Nbr1 Col2a1 Tent5a Gli3 Fgf9 Pkdcc
